GO term: positive regulation of epithelial tube formation
Species: Caenorhabditis elegans
Database: Gene Ontology annotations
Description: Any process that activates or increases the frequency, rate or extent of epithelial tube formation.
Identifier: GO:1905278
Synonyms: up regulation of epithelial tube formation; up-regulation of epithelial tube formation; upregulation of epithelial tube formation
Parent terms: is a positive regulation of multicellular organismal process; is a regulation of epithelial tube formation; is a positive regulation of morphogenesis of an epithelium
Regulates: positively regulates epithelial tube formation
Aspect: biological process
Evidence codes: IMP mutant phenotype

Genes annotated directly (1):
- let-653 (Protein let-653): involved in, IMP PMID:27482894
